Squamous cell, Lung, Lung Squamous Cell Carcinoma
Homo sapiens, CellMarker 2.0

Papers: A predominant enhancer co-amplified with the SOX3 oncogene is necessary and sufficient for its expression in squamous cancer. Nature communications 2021 (PMID 34880227)
Tissue: Lung
Condition: Lung Squamous Cell Carcinoma

Marker genes (1):
- SOX2 (SRY-box transcription factor 2): review (PMID 34880227)
